# ZNF287 (zinc finger protein 287)

Organism: Homo sapiens
Source: ChEA3 tissue library, brain
Content: genes co-expressed with the factor in samples of this tissue

Co-expressed genes (300):
RP11-40B20.1, OR4T1P, C16orf78, SPANXN5, COX6B1P5, RIF1, OR51A10P, ELOCP28, SCEL, GSC, PPP2R5E, RP1-128M12.3, RP11-478B9.3, VDAC1P1, MMAA, RP11-251G23.2, SLC25A15P3, DUSP6, CLOCK, RACGAP1, NKRF, SYCE3, ZNF165, SLC30A1, SOCS5,
FGF10, CCDC126, MAP4K3, TSGA10IP, DDAH1, CH17-264B6.4, CYCSP52, RP11-476C8.2, LYRM2, DUOXA2, SUPT20H, TAF2, USP13, SLC25A3P2, SUCLA2, TRIM60P18, ZZZ3, CNR1, KLHL42, TAS2R18P, GPBP1, ZFYVE16, SNTB1, HELZ, CDIPTOSP,
MAP3K1, RHOT1, PIK3AP1, APC, DIAPH2, NIPA2P1, CH17-128G5.1, SPANXN1, AC016577.1, WAPL, P2RY14, LMO7DN, ADAMTS3, ZNF587, RP11-236P24.1, SNX13, CSTF1, ZNF292, CD2AP, LRRC8C, NDUFA5P3, KBTBD2, DNAJC13, RP11-313P13.4, CYP4F32P,
HAPSTR1, DPY19L2P1, SEPTIN7, INO80D, KDM6A, RPL17P35, RPL23AP47, BRINP3, TTLL2, WDR75, CT47A12, IGDCC4, RP11-113A11.1, ST13P5, CASD1, GRAMD1C, TMEM167A, PMS2P6, CTD-2583A14.11, ARL6IP1, PTPRG, LIFR, FNDC3B, LTBP1, BBS10,
ARL6, TBC1D12, SEC22B, NR2C2, RGS13, LY6G6E, MED14, GAPDHP74, SSR1, PTPRZ1, BNIP3L, TASOR, TAOK1, BZW1, FAM185BP, DLD, SACS, RPSAP14, USP9X, CHD9, ATL3, FRS2, MARCHF10, DAZL, MINDY3,
DPY19L2, RANBP2, ZNF181, TLK1, CCDC7, CEP350, FBXO30, PCMTD1, CD164, AKR1C4, DDX60L, DENND5B, SP4, DST, UBQLNL, DYNC2H1, ARHGAP5, AK4P1, SRSF6, LRATD2, HSPA9P1, PMS2P7, RP11-371E8.2, SMARCAD1, CXADR,
KL, RP11-571E6.4, ANKIB1, DNMBP, ABCC9, PPP1R15B, TNIK, ZMYM2, RP11-321L2.3, HSD17B4, ZNF568, NECTIN3, SUB1, CLDN12, TRIB2, RP11-586E1.1, HTR1D, ADGRL3, PRDM10, RFX3, CALM2P3, TRPM7, RLIM, KB-67B5.12, ZEB1,
AC126544.4, NF1, UBA6, DIP2B, RNF180, TBC1D15, LDLRAD3, ZNF560, SKIC3, SLC35F5, GUSBP9, ZC3H14, NR1H4, MED12L, ZNF654, RP11-500M8.7, OTUD6B, COL22A1, CTB-147N14.7, ATE1, LCLAT1, TGIF1, TPT1P10, SPRY1, SNTG1,
NEK1, CRK, ATG4C, TRIM26BP, FAT3, TUBE1, RAB3GAP2, RP11-420K10.1, PPP1CB, ACADL, TMEM41B, TRIM23, PDCD4, ASS1P11, QSER1, KIF5B, BIRC6, AIMP1, HAT1, DMTF1, YWHAZ, RP11-686D22.7, PFN4, PROSER1, KRR1,
FAM27B, PRPF40A, PSG11, CCDC83, SPATA13, ZNF28, C6orf62, CTD-2587H24.1, CPNE8, ASCL4, TM9SF3, MAP3K2, ETV5, EYA4, EDEM3, CERT1, KAT6A, VPS13C, ATP6V1G1P7, SKIL, RP11-777B9.4, CFAP54, ARID1B, ZNF146, PFN2,
DOCK7, ENAH, RGS16, LRRC40, USP45, FAM171B, RECQL, TNKS, JADE1, PCNX1, CBX5, EIF4E, TANC2, CHAT, ROBO1, FRMD6, FBXL4, PAXIP1, NSD3, UBBP2, SERINC5, EFCAB14, HEG1, EIF4A2P4, VPS35P1,
MARCKS, SESN3, ZNF626, FCF1P1, CH17-262O2.2, USP32, FEZ2, GDPD1, MED13, NLGN1, NRSN1, DENND11, RP11-420K14.2, PPIP5K2, ANKRD28, SEPTIN11, SLC39A9, SLC1A3, WFDC11, TASP1, RP11-420K14.3, ARSB, CELF2, ANKRD40, DDX6
